Disease: blepharophimosis-impaired intellectual development syndrome
Species: Caenorhabditis elegans
Database: Alliance of Genome Resources disease annotations
Description: A syndrome that is characterized by a distinct facial appearance with blepharophimosis and global development delay and that has material basis in heterozygous mutation in the SMARCA2 gene on chromosome 9p24.
Identifier: DOID:0081442
Synonyms: BIS; SMARCA2-related blepharophimosis-intellectual disability syndrome
Parent terms: is a autosomal dominant disease; is a blepharophimosis; is a intellectual disability; is a syndrome
Evidence codes: IEA electronic annotation

Associated genes (1):
- swsn-4 (SWI/SNF chromatin remodeling complex core catalytic subunit swsn-4): implicated via orthology, IEA based on SMARCA2 (Hsa)
